copper ion transmembrane transport
Xenopus tropicalis, Gene Ontology annotations

The directed movement of copper cation across a membrane.

Identifier: GO:0035434
Synonyms: copper cation transmembrane transport; copper ion membrane transport
Parent terms: is a copper ion transport; is a monoatomic cation transmembrane transport
Child terms with annotated genes: copper ion export (2)
Aspect: biological process
Evidence codes: IBA biological aspect of ancestor; IEA electronic annotation

Genes annotated directly (3):
- atp7a (ATPase copper transporting alpha): acts upstream of or within, IEA
- slc31a1 (solute carrier family 31 (copper transporter), member 1): acts upstream of or within, IEA | involved in, IBA
- slc31a2 (solute carrier family 31 member 2): acts upstream of or within, IEA

Further genes annotated to more specific terms (1):
atp7b
